# Bardet-Biedl syndrome 22

Organism: Rattus norvegicus
Source: Alliance of Genome Resources disease annotations
Evidence codes: IEA electronic annotation

A Bardet-Biedl syndrome that is retinitis pigmentosa, obesity, polydactyly, hypogonadism, and intellectual disability has material basis in compound heterozygous or homozygous mutation in the IFT74 gene on chromosome 9p21.

Associated genes (1):
- Ift74 (intraflagellar transport 74): implicated via orthology, IEA based on IFT74 (Hsa)

Identifier: DOID:0081011
Synonyms: BBS22
Parent terms: is a Bardet-Biedl syndrome
